sperm flagellum
Sus scrofa, Gene Ontology annotations

A microtubule-based flagellum (or cilium) that is part of a sperm, a mature male germ cell that develops from a spermatid.

Identifier: GO:0036126
Synonyms: sperm cilium; sperm tail
Parent terms: is a 9+2 motile cilium
Child terms with annotated genes: outer dense fiber (2); sperm fibrous sheath (8); sperm midpiece (56); sperm annulus (5); sperm principal piece (51); sperm end piece (22)
Aspect: cellular component
Evidence codes: IBA biological aspect of ancestor; IEA electronic annotation; ISS sequence or structural similarity

Genes annotated directly (10):
- CFAP20 (cilia and flagella associated protein 20): is active in, IBA; IEA
- CFAP45 (cilia and flagella associated protein 45): is active in, ISS | located in, ISS
- CFAP52 (cilia and flagella associated protein 52): is active in, ISS; IEA
- ENKUR (enkurin, TRPC channel interacting protein): is active in, ISS; IEA
- ODF1 (outer dense fiber of sperm tails 1): is active in, IBA | located in, ISS
- PRKACA (protein kinase cAMP-activated catalytic subunit alpha): located in, ISS
- SPACA9 (sperm acrosome associated 9): is active in, IBA; IEA
- SPEF2 (sperm flagellar and cilia associated 2): located in, IEA; ISS
- TEKT3 (tektin 3): is active in, IBA; IEA
- TMEM217 (transmembrane protein 217): part of, IEA

Genes annotated directly: is active in, IBA | located in, IEA (14):
SAXO1, CFAP65, DRC9, CST11, TTLL3, TEKT4, TTC29, LYZL4, ABHD2, C9H11orf42, CFAP61, TEKT5, DNAH1, TTLL8

Genes annotated directly: located in, IEA (53):
ADGB, AK8, ATP1A1, ATP1B1, ATP2B4, BBOF1, CATSPER1, CCDC146, CCDC181, CCR6, CFAP221, CFAP58, CLXN, CUL3, DCDC2C, DNAH10, DNAH12, DNAH14, DNAH17, DNAH2, DNAH3, DNAH6, DNAH7, DNAH8, DNAH9,
DNAI1, DNAI2, DNAJB13, DNALI1, DRC5, DYNLT4, HVCN1, IQUB, IRGC, KCNU1, KIF9, LDHC, LRRC23, LRRC46, MNS1, MORN5, MROH2B, NME5, NME8, RSPH6A, RSPH9, SLIRP, SPAG16, SPATA19, TACR1,
TACR2, TPPP2, ZMYND12

Genes annotated directly: is active in, IEA (33):
CFAP210 TSSK6 PMFBP1 ODAD3 TEKTL1 AKAP4 EFHB PACRG CFAP276 TEKT2 TSSK3 CIMIP2A PIERCE2 CFAP90 CLPSL2 NME7 SPMIP8 EFHC2 CFAP141 TEKTIP1 RIBC1 RIBC2 CIMIP2C EPPIN SPMIP10
DRC1 CFAP95 CFAP161 CFAP57 SPMIP9 CIMAP1A SPMIP6 CFAP77

Genes annotated directly: is active in, IBA (6):
QRICH2, TCP11, SPACA3, TXNDC2, LYZL6, DRC4

Further genes annotated to more specific terms (57):
ACADS, ADAM32, AK7, ATP1A4, CABS1, CABYR, CATSPER2, CATSPER3, CATSPERD, CATSPERE, CATSPERG, CATSPERH, CATSPERZ, CCDC34, CCDC42, CD52, CETN1, CETN2, CFAP69, CNBD2, DEFB4A, DRC8, EFCAB9, FSCB, FSIP2,
GK2, GSTM3, HSPD1, HYAL3, I3LTW2, IFT172, IFT81, LDHA, PFKM, PGK2, PSMA6, PTCHD3, RAP1A, RHO, ROPN1, SEPTIN4, SEPTIN7, SLC26A3, SLC26A8, SLC9B2, SPA17, SQSTM1, TACR3, TBC1D21, TMEM232,
TUBB, TUBB1, TUBB3, TUBB4A, VDAC2, VPS13A, WDR19
